Gene set: ifih1
Organism: Homo sapiens
Source: Harmonizome dataset GeneRIF Biological Term Annotations
Set type: biological term
Association: gene-biological term associations from literature-supported statements describing functions of genes
Measurement: association by literature curation
interferon induced with helicase C domain 1. DEAD box proteins, characterized by the conserved motif Asp-Glu-Ala-Asp (DEAD), are putative RNA helicases. They are implicated in a number of cellular processes involving alteration of RNA secondary structure such as translation initiation, nuclear and mitochondrial splicing, and ribosome and spliceosome assembly. Based on their distribution patterns, some members of this family are believed to be involved in embryogenesis, spermatogenesis, and cellular growth and division. This gene encodes a DEAD box protein that is upregulated in response to treatment with beta-interferon and a protein kinase C-activating compound, mezerein. Irreversible reprogramming of melanomas can be achieved by treatment with both these agents; treatment with either agent alone only achieves reversible differentiation. Genetic variation in this gene is associated with diabetes mellitus insulin-dependent type 19. [provided by RefSeq, Jul 2012] (NCBI Entrez Gene Database, 64135)

Genes (10):
- IKZF1 (IKAROS family zinc finger 1)
- IFIH1 (interferon induced with helicase C domain 1)
- TYK2 (tyrosine kinase 2)
- NCF2 (neutrophil cytosolic factor 2)
- IRF8 (interferon regulatory factor 8)
- FAP (fibroblast activation protein alpha)
- KCNH7 (potassium voltage-gated channel subfamily H member 7)
- GCA (grancalcin)
- YES1 (YES proto-oncogene 1, Src family tyrosine kinase)
- IFNA1 (interferon alpha 1)
